GO term: platelet-derived growth factor receptor-beta signaling pathway
Species: Sus scrofa
Database: Gene Ontology annotations
Description: The series of molecular signals initiated by the binding of a ligand to a beta-type platelet-derived growth factor receptor (PDGFbeta) on the surface of a signal-receiving cell, and ending with the regulation of a downstream cellular process, e.g. transcription.
Identifier: GO:0035791
Synonyms: betaPDGF receptor signaling pathway; PDGF receptor-beta signaling pathway; PDGFR-beta signaling pathway; platelet-derived growth factor receptor-beta signalling pathway
Parent terms: is a platelet-derived growth factor receptor signaling pathway
Child terms with annotated genes: regulation of metanephric mesenchymal cell migration by platelet-derived growth factor receptor-beta signaling pathway (2)
Aspect: biological process
Evidence codes: IBA biological aspect of ancestor; IEA electronic annotation

Genes annotated directly (4):
- PDGFRB (platelet derived growth factor receptor beta): involved in, IEA
- ABL1 (ABL proto-oncogene 1, non-receptor tyrosine kinase): involved in, IEA
- LOX (lysyl oxidase): involved in, IBA
- PTPN1 (protein tyrosine phosphatase non-receptor type 1): involved in, IEA

Further genes annotated to more specific terms (1):
- PDGFB (platelet derived growth factor subunit B)
